MPZL2 (Homo sapiens): relations recorded in MSigDB transcription factor motif sets

MPZL2 has its expression controlled by FOXA1; FOXO4; GFI1; JUN; SRY; TP53.